Gene list: chloride channel activity
Species: Homo sapiens
Database: Harmonizome dataset GO Molecular Function Annotations 2025
Description: Catalysis of facilitated diffusion of a chloride (by an energy-independent process) involving passage through a transmembrane aqueous pore or channel without evidence for a carrier-mediated mechanism. (Gene Ontology, GO_0005254)
Link: http://amigo.geneontology.org/amigo/term/GO:0005254
Set type: molecular function
Association: gene-molecular function associations from curated gene annotations
Measurement: association by literature curation

Genes (77):
- ANO1 (anoctamin 1)
- ANO10 (anoctamin 10)
- ANO2 (anoctamin 2)
- ANO3 (anoctamin 3)
- ANO4 (anoctamin 4)
- ANO5 (anoctamin 5)
- ANO6 (anoctamin 6)
- ANO7 (anoctamin 7)
- ANO8 (anoctamin 8)
- ANO9 (anoctamin 9)
- APOL1 (apolipoprotein L1)
- AQP6 (aquaporin 6)
- BEST1 (bestrophin 1)
- BEST2 (bestrophin 2)
- BEST3 (bestrophin 3)
- BEST4 (bestrophin 4)
- BSND (barttin CLCNK type accessory subunit beta)
- CFTR (CF transmembrane conductance regulator)
- CLCA1 (chloride channel accessory 1)
- CLCA2 (chloride channel accessory 2)
- CLCA4 (chloride channel accessory 4)
- CLCC1 (chloride channel CLIC like 1)
- CLCN1 (chloride voltage-gated channel 1)
- CLCN2 (chloride voltage-gated channel 2)
- CLCN3 (Cl-/H+ antiporter 3)
- CLCN4 (Cl-/H+ antiporter 4)
- CLCN5 (Cl-/H+ antiporter 5)
- CLCN6 (Cl-/H+ antiporter 6)
- CLCNKA (chloride voltage-gated channel Ka)
- CLCNKB (chloride voltage-gated channel Kb)
- CLIC1 (CLIC family member 1)
- CLIC2 (CLIC family member 2)
- CLIC3 (CLIC family member 3)
- CLIC4 (CLIC family member 4)
- CLIC6 (CLIC family member 6)
- FXYD1 (FXYD domain containing ion transport regulator 1)
- FXYD3 (FXYD domain containing ion transport regulator 3)
- GABRA1 (gamma-aminobutyric acid type A receptor subunit alpha1)
- GABRA2 (gamma-aminobutyric acid type A receptor subunit alpha2)
- GABRA3 (gamma-aminobutyric acid type A receptor subunit alpha3)
- GABRA4 (gamma-aminobutyric acid type A receptor subunit alpha4)
- GABRA5 (gamma-aminobutyric acid type A receptor subunit alpha5)
- GABRA6 (gamma-aminobutyric acid type A receptor subunit alpha6)
- GABRB1 (gamma-aminobutyric acid type A receptor subunit beta1)
- GABRB2 (gamma-aminobutyric acid type A receptor subunit beta2)
- GABRB3 (gamma-aminobutyric acid type A receptor subunit beta3)
- GABRD (gamma-aminobutyric acid type A receptor subunit delta)
- GABRE (gamma-aminobutyric acid type A receptor subunit epsilon)
- GABRG1 (gamma-aminobutyric acid type A receptor subunit gamma1)
- GABRG2 (gamma-aminobutyric acid type A receptor subunit gamma2)
- GABRG3 (gamma-aminobutyric acid type A receptor subunit gamma3)
- GABRP (gamma-aminobutyric acid type A receptor subunit pi)
- GABRQ (gamma-aminobutyric acid type A receptor subunit theta)
- GABRR1 (gamma-aminobutyric acid type A receptor subunit rho1)
- GABRR2 (gamma-aminobutyric acid type A receptor subunit rho2)
- GABRR3 (gamma-aminobutyric acid type A receptor subunit rho3)
- GLRA1 (glycine receptor alpha 1)
- GLRA2 (glycine receptor alpha 2)
- GLRA3 (glycine receptor alpha 3)
- GLRB (glycine receptor beta)
- MFSD8 (major facilitator superfamily domain containing 8)
- NMUR2 (neuromedin U receptor 2)
- OCA2 (OCA2 melanosomal transmembrane protein)
- PACC1 (proton activated chloride channel 1)
- SLC17A6 (solute carrier family 17 member 6)
- SLC17A7 (solute carrier family 17 member 7)
- SLC17A8 (solute carrier family 17 member 8)
- SLC1A4 (solute carrier family 1 member 4)
- SLC1A7 (solute carrier family 1 member 7)
- SLC26A11 (solute carrier family 26 member 11)
- SLC26A7 (solute carrier family 26 member 7)
- SLC26A8 (solute carrier family 26 member 8)
- SLC26A9 (solute carrier family 26 member 9)
- TMC4 (transmembrane channel like 4)
- TTYH1 (tweety family member 1)
- TTYH2 (tweety family member 2)
- TTYH3 (tweety family member 3)
